# 2,4-dinitrophenol CTD 00007267

Organism: Homo sapiens
Source: Enrichr library DSigDB
Set type: genes related to a drug: targets, kinase assay hits, perturbation signatures and literature links
Resource: http://tanlab.ucdenver.edu/DSigDB/DSigDBv1.0/

Genes (11):
AHR APAF1 AR CYP1A1 CYP1A2 GNRHR HCRTR1 MITF NFE2L2 SLC5A6 SMN1
